Organism: Homo sapiens
Source: Harmonizome dataset GeneRIF Biological Term Annotations
Set type: biological term
Association: gene-biological term associations from literature-supported statements describing functions of genes
Measurement: association by literature curation

Genes (9):
- EGFR (epidermal growth factor receptor)
- ATG7 (autophagy related 7)
- ATG5 (autophagy related 5)
- IGFBP3 (insulin like growth factor binding protein 3)
- MLH1 (mutL homolog 1)
- KRAS (KRas proto-oncogene, GTPase)
- HSP90AA1 (heat shock protein 90 alpha family class A member 1)
- CRIPTO (cripto, EGF-CFC family member)
- MET (MET proto-oncogene, receptor tyrosine kinase)

Set: egfrtkis
